PMC7344258 F1
Homo sapiens, Enrichr library PFOCR Pathways 2023

Study: PMC7344258
Set type: genes read from a pathway figure of a published paper
Resource: https://pfocr.wikipathways.org/

Genes (13):
CAT CBS G6PD G6PDX GAPDH GAPDH-PS15 GPI KRAS MYC PC PCX PIGQ VIT
